Organism: Homo sapiens
Source: miEAA, NPInter mature

microRNAs (3):
hsa-miR-6504-3p, hsa-miR-149-3p, hsa-miR-3064-3p

microRNA set: RP11-434D2.9
